Compound: PD184268
Species: Homo sapiens
Database: Probes & Drugs

Targets (4):
- ADRA2C (adrenoceptor alpha 2C): biochemical pActivity 5.34
- ADRA2B (adrenoceptor alpha 2B): biochemical pActivity 5.34
- ADRA2A (adrenoceptor alpha 2A): biochemical pActivity 5.34
- PNMT (phenylethanolamine N-methyltransferase): biochemical pActivity 4.82
